# Glc3Man9GlcNAc2 oligosaccharide glucosidase activity

Organism: Homo sapiens
Source: Gene Ontology annotations
Aspect: molecular function
Evidence codes: EXP inferred from experiment; IBA biological aspect of ancestor; IEA electronic annotation; TAS traceable author statement

Catalysis of the exohydrolysis of the non-reducing terminal glucose residue in the mannosyl-oligosaccharide Glc(3)Man(9)GlcNAc(2).

Genes annotated directly (1):
- MOGS (mannosyl-oligosaccharide glucosidase): enables, EXP PMID:7635146; TAS; IEA; IBA

Identifier: GO:0004573
Synonyms: mannosyl-oligosaccharide glucosidase (processing A-glucosidase I) activity; trimming glucosidase I
Parent terms: is a alpha-glucosidase activity
